# positive regulation of ovulation

Organism: Sus scrofa
Source: Gene Ontology annotations
Aspect: biological process
Evidence codes: IEA electronic annotation; ISS sequence or structural similarity

Any process that activates or increases the frequency, rate or extent of ovulation, the release of a mature ovum/oocyte from an ovary.

Genes annotated directly (2):
- INHBA (inhibin subunit beta A): involved in, ISS; IEA
- INHBB (inhibin subunit beta B): involved in, IEA; ISS

Identifier: GO:0060279
Parent terms: is a positive regulation of multicellular organismal process; is a regulation of ovulation; is a positive regulation of reproductive process
Regulates: positively regulates ovulation
